# WRKY71 (AT1G29860) (part 2 of 3)

Organism: Arabidopsis thaliana
Source: AGRIS AtRegNet

DAP-seq targets, PMID 27203113, continued:
AT3G09510, AT3G09620, AT3G09720, AT3G09735, AT3G09830, AT3G09930, AT3G09960, AT3G10020, AT3G10090, AT3G10180, AT3G10185, AT3G10195, AT3G10250, AT3G10260, AT3G10300, AT3G10430, AT3G10720, AT3G10780, AT3G10950, AT3G11180, AT3G11300, AT3G11310, AT3G11420, AT3G11490, AT3G11505,
AT3G11560, AT3G11680, AT3G11810, AT3G11860, AT3G11920, AT3G11960, AT3G12030, AT3G12040, AT3G12100, AT3G12340, AT3G12390, AT3G12410, AT3G12620, AT3G12900, AT3G12910, AT3G12915, AT3G12977, AT3G13000, AT3G13020, AT3G13030, AT3G13228, AT3G13403, AT3G13432, AT3G13437, AT3G13500,
AT3G13525, AT3G13560, AT3G13590, AT3G13594, AT3G13610, AT3G13662, AT3G13700, AT3G13800, AT3G13820, AT3G13880, AT3G13882, AT3G13898, AT3G13930, AT3G13950, AT3G14025, AT3G14060, AT3G14100, AT3G14160, AT3G14380, AT3G14395, AT3G14740, AT3G14830, AT3G14840, AT3G14880, AT3G14910,
AT3G15090, AT3G15120, AT3G15130, AT3G15240, AT3G15250, AT3G15310, AT3G15357, AT3G15358, AT3G15420, AT3G15470, AT3G15480, AT3G15518, AT3G15548, AT3G15630, AT3G15640, AT3G15650, AT3G15700, AT3G15710, AT3G15760, AT3G15940, AT3G15960, AT3G16060, AT3G16175, AT3G16180, AT3G16280,
AT3G16300, AT3G16432, AT3G16510, AT3G16555, AT3G16565, AT3G16700, AT3G16900, AT3G16940, AT3G17080, AT3G17090, AT3G17100, AT3G17110, AT3G17140, AT3G17150, AT3G17225, AT3G17230, AT3G17340, AT3G17365, AT3G17400, AT3G17410, AT3G17580, AT3G17740, AT3G17780, AT3G17850, AT3G17920,
AT3G18060, AT3G18170, AT3G18250, AT3G18280, AT3G18450, AT3G18560, AT3G18580, AT3G18640, AT3G18773, AT3G18790, AT3G18840, AT3G18870, AT3G18930, AT3G18940, AT3G18950, AT3G18952, AT3G19010, AT3G19025, AT3G19055, AT3G19100, AT3G19120, AT3G19240, AT3G19250, AT3G19360, AT3G19370,
AT3G19400, AT3G19430, AT3G19530, AT3G19615, AT3G19660, AT3G19800, AT3G19940, AT3G20160, AT3G20260, AT3G20270, AT3G20340, AT3G20360, AT3G20380, AT3G20460, AT3G20610, AT3G20640, AT3G20730, AT3G20760, AT3G20920, AT3G20975, AT3G21030, AT3G21080, AT3G21100, AT3G21300, AT3G21338,
AT3G21351, AT3G21540, AT3G21620, AT3G21650, AT3G21770, AT3G21810, AT3G21940, AT3G21960, AT3G21965, AT3G21970, AT3G21980, AT3G22030, AT3G22053, AT3G22060, AT3G22070, AT3G22072, AT3G22150, AT3G22160, AT3G22180, AT3G22250, AT3G22350, AT3G22410, AT3G22415, AT3G22430, AT3G22510,
AT3G22530, AT3G22690, AT3G22700, AT3G22750, AT3G22800, AT3G22845, AT3G22850, AT3G22920, AT3G23040, AT3G23090, AT3G23160, AT3G23171, AT3G23175, AT3G23245, AT3G23270, AT3G23320, AT3G23390, AT3G23530, AT3G23550, AT3G23570, AT3G23600, AT3G23690, AT3G23840, AT3G23900, AT3G24065,
AT3G24190, AT3G24230, AT3G24420, AT3G24460, AT3G24490, AT3G24510, AT3G24518, AT3G24530, AT3G24570, AT3G24610, AT3G24750, AT3G24780, AT3G25099, AT3G25130, AT3G25210, AT3G25240, AT3G25290, AT3G25400, AT3G25495, AT3G25570, AT3G25572, AT3G25590, AT3G25597, AT3G25600, AT3G25610,
AT3G25680, AT3G25715, AT3G25720, AT3G25870, AT3G26010, AT3G26020, AT3G26080, AT3G26115, AT3G26147, AT3G26240, AT3G26430, AT3G26440, AT3G26490, AT3G26610, AT3G26720, AT3G26747, AT3G26770, AT3G26910, AT3G26930, AT3G26934, AT3G26950, AT3G27090, AT3G27110, AT3G27150, AT3G27220,
AT3G27325, AT3G27360, AT3G27390, AT3G27400, AT3G27410, AT3G27420, AT3G27520, AT3G27540, AT3G27845, AT3G27880, AT3G27910, AT3G27965, AT3G27990, AT3G27997, AT3G27999, AT3G28350, AT3G28430, AT3G28480, AT3G28630, AT3G28695, AT3G28770, AT3G28810, AT3G28850, AT3G28880, AT3G28923,
AT3G28940, AT3G28950, AT3G29000, AT3G29033, AT3G29034, AT3G29037, AT3G29120, AT3G29140, AT3G29152, AT3G29170, AT3G29220, AT3G29240, AT3G29260, AT3G29340, AT3G29635, AT3G29640, AT3G29680, AT3G29690, AT3G29725, AT3G29771, AT3G29773, AT3G29781, AT3G29785, AT3G29970, AT3G30110,
AT3G30213, AT3G30281, AT3G30300, AT3G30335, AT3G30430, AT3G30590, AT3G30650, AT3G30685, AT3G30705, AT3G30733, AT3G30740, AT3G30751, AT3G30778, AT3G30835, AT3G30859, AT3G31051, AT3G31906, AT3G32023, AT3G32027, AT3G32043, AT3G32047, AT3G32050, AT3G32375, AT3G32397, AT3G32425,
AT3G32435, AT3G32475, AT3G32917, AT3G32925, AT3G32964, AT3G32975, AT3G33002, AT3G33030, AT3G33055, AT3G33058, AT3G33118, AT3G33130, AT3G33131, AT3G33163, AT3G33187, AT3G33530, AT3G33555, AT3G42050, AT3G42100, AT3G42110, AT3G42180, AT3G42550, AT3G42656, AT3G42791, AT3G42792,
AT3G42796, AT3G42830, AT3G42970, AT3G43020, AT3G43146, AT3G43220, AT3G43240, AT3G43250, AT3G43352, AT3G43410, AT3G43420, AT3G43450, AT3G43470, AT3G43522, AT3G43540, AT3G43570, AT3G43610, AT3G43635, AT3G43710, AT3G43715, AT3G43740, AT3G43826, AT3G43850, AT3G43890, AT3G43955,
AT3G43980, AT3G44005, AT3G44090, AT3G44093, AT3G44100, AT3G44150, AT3G44180, AT3G44205, AT3G44220, AT3G44230, AT3G44274, AT3G44280, AT3G44326, AT3G44370, AT3G44410, AT3G44516, AT3G44610, AT3G44700, AT3G44718, AT3G44760, AT3G44798, AT3G44805, AT3G44810, AT3G44840, AT3G44850,
AT3G44980, AT3G45030, AT3G45050, AT3G45070, AT3G45080, AT3G45093, AT3G45095, AT3G45180, AT3G45200, AT3G45242, AT3G45260, AT3G45330, AT3G45390, AT3G45410, AT3G45420, AT3G45440, AT3G45490, AT3G45530, AT3G45620, AT3G45630, AT3G45638, AT3G45660, AT3G45670, AT3G45690, AT3G45790,
AT3G45935, AT3G46110, AT3G46140, AT3G46170, AT3G46186, AT3G46190, AT3G46280, AT3G46350, AT3G46360, AT3G46370, AT3G46470, AT3G46540, AT3G46600, AT3G46616, AT3G46680, AT3G46690, AT3G46730, AT3G46840, AT3G46850, AT3G46860, AT3G46930, AT3G46990, AT3G47050, AT3G47090, AT3G47110,
AT3G47230, AT3G47380, AT3G47490, AT3G47543, AT3G47560, AT3G47580, AT3G47590, AT3G47610, AT3G47670, AT3G47800, AT3G47830, AT3G47965, AT3G48020, AT3G48070, AT3G48080, AT3G48140, AT3G48180, AT3G48205, AT3G48208, AT3G48209, AT3G48220, AT3G48237, AT3G48420, AT3G48440, AT3G48480,
AT3G48490, AT3G48570, AT3G48600, AT3G48630, AT3G48640, AT3G48650, AT3G48660, AT3G48710, AT3G48745, AT3G48760, AT3G48830, AT3G48860, AT3G48960, AT3G49050, AT3G49130, AT3G49140, AT3G49190, AT3G49200, AT3G49210, AT3G49270, AT3G49300, AT3G49340, AT3G49350, AT3G49370, AT3G49400,
AT3G49480, AT3G49550, AT3G49610, AT3G49630, AT3G49744, AT3G49765, AT3G49810, AT3G49930, AT3G49950, AT3G49960, AT3G50010, AT3G50020, AT3G50040, AT3G50050, AT3G50120, AT3G50130, AT3G50160, AT3G50170, AT3G50180, AT3G50200, AT3G50210, AT3G50280, AT3G50300, AT3G50340, AT3G50350,
AT3G50610, AT3G50620, AT3G50640, AT3G50651, AT3G50665, AT3G50764, AT3G50790, AT3G50860, AT3G51120, AT3G51330, AT3G51340, AT3G51350, AT3G51360, AT3G51370, AT3G51440, AT3G51450, AT3G51620, AT3G51660, AT3G51670, AT3G51690, AT3G51890, AT3G51950, AT3G52030, AT3G52060, AT3G52105,
AT3G52170, AT3G52250, AT3G52285, AT3G52330, AT3G52470, AT3G52490, AT3G52500, AT3G52520, AT3G52535, AT3G52580, AT3G52630, AT3G52700, AT3G52710, AT3G52748, AT3G52765, AT3G52800, AT3G52870, AT3G52920, AT3G52950, AT3G53080, AT3G53100, AT3G53190, AT3G53235, AT3G53250, AT3G53270,
AT3G53342, AT3G53490, AT3G53590, AT3G53600, AT3G53668, AT3G53950, AT3G54100, AT3G54150, AT3G54160, AT3G54200, AT3G54270, AT3G54440, AT3G54460, AT3G54500, AT3G54520, AT3G54530, AT3G54680, AT3G54740, AT3G54780, AT3G54790, AT3G54880, AT3G54925, AT3G54980, AT3G55050, AT3G55070,
AT3G55160, AT3G55252, AT3G55350, AT3G55410, AT3G55470, AT3G55550, AT3G55590, AT3G55646, AT3G55672, AT3G55677, AT3G55690, AT3G55710, AT3G55735, AT3G55780, AT3G55790, AT3G55840, AT3G55860, AT3G55940, AT3G55960, AT3G56060, AT3G56160, AT3G56300, AT3G56410, AT3G56550, AT3G56590,
AT3G56610, AT3G56720, AT3G56880, AT3G56930, AT3G57030, AT3G57100, AT3G57110, AT3G57120, AT3G57210, AT3G57280, AT3G57320, AT3G57350, AT3G57400, AT3G57460, AT3G57470, AT3G57480, AT3G57540, AT3G57630, AT3G57640, AT3G57700, AT3G57820, AT3G57950, AT3G57958, AT3G58060, AT3G58090,
AT3G58180, AT3G58210, AT3G58280, AT3G58300, AT3G58310, AT3G58330, AT3G58340, AT3G58420, AT3G58510, AT3G58520, AT3G58530, AT3G58580, AT3G58600, AT3G58610, AT3G58630, AT3G58640, AT3G58720, AT3G58770, AT3G58890, AT3G58910, AT3G58940, AT3G58960, AT3G58975, AT3G59020, AT3G59052,
AT3G59110, AT3G59150, AT3G59200, AT3G59260, AT3G59300, AT3G59320, AT3G59455, AT3G59470, AT3G59570, AT3G59660, AT3G59765, AT3G59850, AT3G59940, AT3G60090, AT3G60110, AT3G60200, AT3G60260, AT3G60286, AT3G60370, AT3G60420, AT3G60440, AT3G60480, AT3G60540, AT3G60690, AT3G60710,
AT3G60790, AT3G60850, AT3G60920, AT3G60940, AT3G61035, AT3G61117, AT3G61160, AT3G61240, AT3G61270, AT3G61280, AT3G61310, AT3G61389, AT3G61545, AT3G61560, AT3G61610, AT3G61763, AT3G61770, AT3G61810, AT3G61820, AT3G61840, AT3G61950, AT3G61980, AT3G62070, AT3G62080, AT3G62180,
AT3G62200, AT3G62220, AT3G62280, AT3G62330, AT3G62422, AT3G62500, AT3G62570, AT3G62580, AT3G62630, AT3G62640, AT3G62650, AT3G62780, AT3G62840, AT3G62850, AT3G62860, AT3G62990, AT3G63020, AT3G63052, AT3G63070, AT3G63095, AT3G63240, AT3G63360, AT3G63380, AT4G00005, AT4G00160,
AT4G00165, AT4G00200, AT4G00300, AT4G00356, AT4G00560, AT4G00780, AT4G00810, AT4G00840, AT4G00890, AT4G00893, AT4G00905, AT4G01110, AT4G01200, AT4G01210, AT4G01245, AT4G01280, AT4G01460, AT4G01515, AT4G01516, AT4G01610, AT4G01670, AT4G01700, AT4G01740, AT4G01780, AT4G01890,
AT4G01895, AT4G01897, AT4G01960, AT4G02190, AT4G02220, AT4G02250, AT4G02325, AT4G02340, AT4G02370, AT4G02405, AT4G02410, AT4G02480, AT4G02650, AT4G02655, AT4G02660, AT4G02940, AT4G02950, AT4G03010, AT4G03020, AT4G03113, AT4G03200, AT4G03230, AT4G03285, AT4G03300, AT4G03380,
AT4G03420, AT4G03440, AT4G03460, AT4G03480, AT4G03565, AT4G03695, AT4G03816, AT4G03820, AT4G03923, AT4G03965, AT4G04120, AT4G04190, AT4G04296, AT4G04320, AT4G04340, AT4G04408, AT4G04410, AT4G04426, AT4G04495, AT4G04670, AT4G04730, AT4G04745, AT4G04925, AT4G04960, AT4G04972,
AT4G04985, AT4G04990, AT4G05018, AT4G05040, AT4G05060, AT4G05080, AT4G05160, AT4G05170, AT4G05250, AT4G05310, AT4G05497, AT4G05510, AT4G05550, AT4G05590, AT4G06474, AT4G06477, AT4G06481, AT4G06491, AT4G06503, AT4G06534, AT4G06541, AT4G06542, AT4G06551, AT4G06571, AT4G06572,
AT4G06585, AT4G06599, AT4G06617, AT4G06632, AT4G06648, AT4G06676, AT4G06700, AT4G06750, AT4G07475, AT4G07630, AT4G07720, AT4G07795, AT4G07820, AT4G07825, AT4G07840, AT4G07940, AT4G07950, AT4G08039, AT4G08110, AT4G08145, AT4G08230, AT4G08275, AT4G08340, AT4G08351, AT4G08360,
AT4G08370, AT4G08450, AT4G08490, AT4G08555, AT4G08630, AT4G08640, AT4G08691, AT4G08750, AT4G08780, AT4G08850, AT4G08860, AT4G08953, AT4G08990, AT4G09060, AT4G09110, AT4G09120, AT4G09130, AT4G09300, AT4G09360, AT4G09420, AT4G09432, AT4G09480, AT4G09530, AT4G09540, AT4G09560,
AT4G09584, AT4G09587, AT4G09625, AT4G09770, AT4G09780, AT4G09830, AT4G09850, AT4G09870, AT4G09930, AT4G09950, AT4G10140, AT4G10170, AT4G10220, AT4G10320, AT4G10370, AT4G10500, AT4G10507, AT4G10520, AT4G10530, AT4G10540, AT4G10680, AT4G10720, AT4G10730, AT4G10780, AT4G10860,
AT4G10980, AT4G11000, AT4G11190, AT4G11200, AT4G11290, AT4G11300, AT4G11320, AT4G11393, AT4G11521, AT4G11540, AT4G11550, AT4G11580, AT4G11630, AT4G11655, AT4G11680, AT4G11790, AT4G11810, AT4G11900, AT4G11930, AT4G11940, AT4G11945, AT4G11950, AT4G12010, AT4G12050, AT4G12065,
AT4G12090, AT4G12410, AT4G12423, AT4G12490, AT4G12617, AT4G12650, AT4G12710, AT4G12750, AT4G12790, AT4G12870, AT4G12980, AT4G13040, AT4G13330, AT4G13495, AT4G13500, AT4G13505, AT4G13550, AT4G13580, AT4G13615, AT4G13820, AT4G13968, AT4G14149, AT4G14280, AT4G14290, AT4G14350,
AT4G14370, AT4G14390, AT4G14450, AT4G14610, AT4G14740, AT4G14780, AT4G14805, AT4G14819, AT4G14920, AT4G15030, AT4G15053, AT4G15070, AT4G15260, AT4G15270, AT4G15545, AT4G15563, AT4G15660, AT4G15715, AT4G15740, AT4G15755, AT4G15775, AT4G15960, AT4G16040, AT4G16080, AT4G16141,
AT4G16146, AT4G16155, AT4G16162, AT4G16190, AT4G16195, AT4G16230, AT4G16235, AT4G16355, AT4G16380, AT4G16400, AT4G16500, AT4G16530, AT4G16563, AT4G16630, AT4G16650, AT4G16745, AT4G16800, AT4G16810, AT4G16840, AT4G16855, AT4G17215, AT4G17250, AT4G17565, AT4G17580, AT4G17590,
AT4G17610, AT4G17612, AT4G17660, AT4G17690, AT4G17700, AT4G17765, AT4G17790, AT4G17900, AT4G17910, AT4G17915, AT4G17940, AT4G18000, AT4G18060, AT4G18180, AT4G18205, AT4G18340, AT4G18460, AT4G18490, AT4G18501, AT4G18650, AT4G18660, AT4G18815, AT4G18840, AT4G18900, AT4G18950,
AT4G19160, AT4G19190, AT4G19220, AT4G19239, AT4G19340, AT4G19360, AT4G19370, AT4G19380, AT4G19460, AT4G19520, AT4G19530, AT4G19570, AT4G19645, AT4G19730, AT4G19930, AT4G19970, AT4G19985, AT4G20000, AT4G20006, AT4G20250, AT4G20430, AT4G20470, AT4G20730, AT4G20770, AT4G20830,
AT4G20920, AT4G20930, AT4G21192, AT4G21213, AT4G21215, AT4G21323, AT4G21570, AT4G21650, AT4G21700, AT4G21865, AT4G21902, AT4G21950, AT4G22020, AT4G22030, AT4G22170, AT4G22190, AT4G22280, AT4G22290, AT4G22305, AT4G22440, AT4G22470, AT4G22530, AT4G22580, AT4G22592, AT4G22620,
AT4G22630, AT4G22640, AT4G22650, AT4G22730, AT4G22800, AT4G22840, AT4G22980, AT4G22990, AT4G23000, AT4G23080, AT4G23090, AT4G23215, AT4G23350, AT4G23364, AT4G23370, AT4G23440, AT4G23470, AT4G23515, AT4G23520, AT4G23540, AT4G23610, AT4G23720, AT4G23730, AT4G23740, AT4G23760,
AT4G23950, AT4G23970, AT4G24015, AT4G24050, AT4G24060, AT4G24090, AT4G24100, AT4G24130, AT4G24160, AT4G24175, AT4G24265, AT4G24290, AT4G24310, AT4G24320, AT4G24530, AT4G24550, AT4G24644, AT4G24710, AT4G24780, AT4G24840, AT4G24920, AT4G25020, AT4G25030, AT4G25090, AT4G25160,
AT4G25300, AT4G25320, AT4G25400, AT4G25510, AT4G25610, AT4G25620, AT4G25670, AT4G25672, AT4G25692, AT4G25870, AT4G25900, AT4G26210, AT4G26255, AT4G26290, AT4G26380, AT4G26480, AT4G26483, AT4G26550, AT4G26710, AT4G26830, AT4G26910, AT4G26940, AT4G27020, AT4G27120, AT4G27220,
AT4G27250, AT4G27270, AT4G27300, AT4G27360, AT4G27450, AT4G27480, AT4G27560, AT4G27610, AT4G27620, AT4G27640, AT4G27657, AT4G27660, AT4G27810, AT4G27840, AT4G27850, AT4G27852, AT4G27875, AT4G28030, AT4G28070, AT4G28080, AT4G28088, AT4G28160, AT4G28260, AT4G28340, AT4G28350,
AT4G28360, AT4G28380, AT4G28420, AT4G28703, AT4G28706, AT4G28770, AT4G28830, AT4G28900, AT4G28990, AT4G29030, AT4G29050, AT4G29090, AT4G29260, AT4G29270, AT4G29390, AT4G29590, AT4G29750, AT4G29770, AT4G29780, AT4G29905, AT4G29990, AT4G30020, AT4G30060, AT4G30150, AT4G30170,
AT4G30350, AT4G30380, AT4G30390, AT4G30410, AT4G30490, AT4G30500, AT4G30640, AT4G30900, AT4G30910, AT4G31000, AT4G31100, AT4G31115, AT4G31210, AT4G31230, AT4G31280, AT4G31310, AT4G31320, AT4G31410, AT4G31460, AT4G31615, AT4G31650, AT4G31660, AT4G31830, AT4G31875, AT4G31960,
AT4G31985, AT4G32000, AT4G32030, AT4G32105, AT4G32140, AT4G32360, AT4G32375, AT4G32390, AT4G32440, AT4G32460, AT4G32560, AT4G32630, AT4G32640, AT4G32860, AT4G32870, AT4G32924, AT4G32960, AT4G32970, AT4G32990, AT4G33040, AT4G33060, AT4G33080, AT4G33140, AT4G33160, AT4G33180,
AT4G33400, AT4G33467, AT4G33550, AT4G33620, AT4G33720, AT4G33770, AT4G33820, AT4G33830, AT4G33870, AT4G33890, AT4G33910, AT4G33985, AT4G34150, AT4G34170, AT4G34180, AT4G34270, AT4G34320, AT4G34330, AT4G34380, AT4G34400, AT4G34420, AT4G34450, AT4G34480, AT4G34550, AT4G34588,
AT4G34810, AT4G34950, AT4G34960, AT4G35070, AT4G35110, AT4G35170, AT4G35240, AT4G35270, AT4G35380, AT4G35670, AT4G35720, AT4G35750, AT4G35940, AT4G35985, AT4G35987, AT4G36150, AT4G36210, AT4G36230, AT4G36270, AT4G36370, AT4G36430, AT4G36500, AT4G36550, AT4G36610, AT4G36640,
AT4G36660, AT4G36700, AT4G36945, AT4G36960, AT4G37030, AT4G37100, AT4G37180, AT4G37190, AT4G37235, AT4G37250, AT4G37380, AT4G37483, AT4G37520, AT4G37550, AT4G37620, AT4G37700, AT4G37710, AT4G37820, AT4G37830, AT4G37900, AT4G38030, AT4G38060, AT4G38200, AT4G38260, AT4G38480,
AT4G38550, AT4G38650, AT4G38760, AT4G38790, AT4G38900, AT4G39020, AT4G39060, AT4G39230, AT4G39270, AT4G39280, AT4G39420, AT4G39560, AT4G39610, AT4G39780, AT4G39830, AT4G39838, AT4G39840, AT4G39900, AT4G39970, AT4G40011, AT4G40020, AT4G40050, AT4G40070, AT5G01070, AT5G01130,
AT5G01200, AT5G01210, AT5G01230, AT5G01320, AT5G01350, AT5G01380, AT5G01390, AT5G01430, AT5G01570, AT5G01610, AT5G01670, AT5G01700, AT5G01732, AT5G01734, AT5G01750, AT5G01960, AT5G02090, AT5G02230, AT5G02240, AT5G02360, AT5G02420, AT5G02550, AT5G02670, AT5G02680, AT5G02710,
AT5G02910, AT5G02920, AT5G02930, AT5G02950, AT5G03020, AT5G03110, AT5G03140, AT5G03320, AT5G03370, AT5G03377, AT5G03390, AT5G03430, AT5G03435, AT5G03490, AT5G03580, AT5G03620, AT5G03640, AT5G03660, AT5G03700, AT5G03705, AT5G03795, AT5G03905, AT5G04000, AT5G04045, AT5G04120,
AT5G04310, AT5G04730, AT5G04760, AT5G04780, AT5G04860, AT5G04920, AT5G04970, AT5G05010, AT5G05040, AT5G05060, AT5G05090, AT5G05140, AT5G05180, AT5G05190, AT5G05200, AT5G05300, AT5G05330, AT5G05350, AT5G05400, AT5G05430, AT5G05570, AT5G05598, AT5G05830, AT5G05840, AT5G05965,
AT5G06110, AT5G06125, AT5G06220, AT5G06260, AT5G06330, AT5G06360, AT5G06370, AT5G06450, AT5G06480, AT5G06490, AT5G06520, AT5G06540, AT5G06560, AT5G06660, AT5G06700, AT5G06740, AT5G06750, AT5G06970, AT5G06990, AT5G07140, AT5G07150, AT5G07170, AT5G07310, AT5G07315, AT5G07322,
AT5G07330, AT5G07360, AT5G07430, AT5G07580, AT5G07650, AT5G07710, AT5G07770, AT5G07910, AT5G07940, AT5G08010, AT5G08110, AT5G08180, AT5G08240, AT5G08300, AT5G08310, AT5G08350, AT5G08390, AT5G08430, AT5G08460, AT5G08480, AT5G08520, AT5G08540, AT5G08650, AT5G08670, AT5G08680,
AT5G08690, AT5G09270, AT5G09290, AT5G09430, AT5G09460, AT5G09461, AT5G09462, AT5G09463, AT5G09670, AT5G09672, AT5G09760, AT5G09880, AT5G10010, AT5G10080, AT5G10110, AT5G10150, AT5G10190, AT5G10278, AT5G10290, AT5G10310, AT5G10410, AT5G10460, AT5G10530, AT5G10560, AT5G10605,
AT5G10660, AT5G10695, AT5G10745, AT5G10760, AT5G10820, AT5G10830, AT5G10890, AT5G10920, AT5G11027, AT5G11090, AT5G11140, AT5G11220, AT5G11250, AT5G11325, AT5G11360, AT5G11500, AT5G11560, AT5G11830, AT5G11850, AT5G11880, AT5G11940, AT5G11970, AT5G12000, AT5G12040, AT5G12043,
AT5G12300, AT5G12340, AT5G12420, AT5G12850, AT5G12880, AT5G12930, AT5G12940, AT5G13030, AT5G13130, AT5G13250, AT5G13360, AT5G13560, AT5G13810, AT5G13890, AT5G13917, AT5G13940, AT5G13950, AT5G14020, AT5G14030, AT5G14210, AT5G14260, AT5G14330, AT5G14360, AT5G14495, AT5G14520,
AT5G14700, AT5G14710, AT5G14860, AT5G14940, AT5G14980, AT5G15040, AT5G15050, AT5G15260, AT5G15270, AT5G15390, AT5G15700, AT5G15790, AT5G15870, AT5G16070, AT5G16170, AT5G16210, AT5G16280, AT5G16700, AT5G16880, AT5G16900, AT5G16950, AT5G16990, AT5G17110, AT5G17270, AT5G17340,
AT5G17500, AT5G17680, AT5G17780, AT5G17910, AT5G17960, AT5G18180, AT5G18210, AT5G18310, AT5G18350, AT5G18360, AT5G18370, AT5G18460, AT5G18490, AT5G18500, AT5G18550, AT5G18590, AT5G18610, AT5G18650, AT5G18840, AT5G18900, AT5G18920, AT5G19015, AT5G19050, AT5G19090, AT5G19172,
AT5G19175, AT5G19221, AT5G19230, AT5G19290, AT5G19300, AT5G19350, AT5G19420, AT5G19670, AT5G19700, AT5G19880, AT5G19970, AT5G20050, AT5G20060, AT5G20090, AT5G20852, AT5G20860, AT5G20890, AT5G21050, AT5G21070, AT5G21080, AT5G21090, AT5G21105, AT5G21110, AT5G21940, AT5G22050,
AT5G22270, AT5G22280, AT5G22315, AT5G22390, AT5G22400, AT5G22430, AT5G22520, AT5G22530, AT5G22545, AT5G22560, AT5G22620, AT5G22690, AT5G22700, AT5G22780, AT5G22860, AT5G22930, AT5G22990, AT5G23160, AT5G23340, AT5G23380, AT5G23430, AT5G23460, AT5G23510, AT5G23520, AT5G23650,
AT5G23700, AT5G23760, AT5G23989, AT5G24040, AT5G24070, AT5G24100, AT5G24180, AT5G24190, AT5G24210, AT5G24220, AT5G24230, AT5G24250, AT5G24260, AT5G24318, AT5G24340, AT5G24430, AT5G24580, AT5G24600, AT5G24610, AT5G24620, AT5G24680, AT5G24690, AT5G24735, AT5G24890, AT5G24940,
AT5G25020, AT5G25040, AT5G25050, AT5G25070, AT5G25100, AT5G25170, AT5G25260, AT5G25270, AT5G25280, AT5G25320, AT5G25360, AT5G25415, AT5G25420, AT5G25422, AT5G25425, AT5G25440, AT5G25451, AT5G25470, AT5G25600, AT5G25615, AT5G25754, AT5G25770, AT5G25800, AT5G25820, AT5G25860,
AT5G25920, AT5G25930, AT5G25970, AT5G26050, AT5G26130, AT5G26250, AT5G26280, AT5G26330, AT5G26620, AT5G26630, AT5G26740, AT5G26760, AT5G26770, AT5G26830, AT5G26970, AT5G27037, AT5G27095, AT5G27220, AT5G27230, AT5G27238, AT5G27470, AT5G27490, AT5G27495, AT5G27700, AT5G27705,
AT5G27750, AT5G27760, AT5G27770, AT5G27900, AT5G27925, AT5G27980, AT5G28000, AT5G28010, AT5G28180, AT5G28253, AT5G28280, AT5G28285, AT5G28288, AT5G28300, AT5G28310, AT5G28491, AT5G28515, AT5G28550, AT5G28570, AT5G28580, AT5G28600, AT5G28623, AT5G28630, AT5G28641, AT5G28823,
AT5G28830, AT5G28894, AT5G28927, AT5G29024, AT5G29060, AT5G29550, AT5G29613, AT5G29635, AT5G29720, AT5G30380, AT5G30490, AT5G31804, AT5G32450, AT5G32591, AT5G32628, AT5G32630, AT5G32925, AT5G33070, AT5G33230, AT5G33260, AT5G33330, AT5G33415, AT5G33432, AT5G34450, AT5G34480,
AT5G34847, AT5G34854, AT5G34864, AT5G34868, AT5G35111, AT5G35118, AT5G35145, AT5G35180, AT5G35200, AT5G35205, AT5G35207, AT5G35334, AT5G35339, AT5G35340, AT5G35370, AT5G35460, AT5G35526, AT5G35570, AT5G35580, AT5G35601, AT5G35602, AT5G35610, AT5G35736, AT5G35753, AT5G35760,
AT5G35777, AT5G35860, AT5G35910, AT5G35930, AT5G35932, AT5G35945, AT5G35960, AT5G35965, AT5G36010, AT5G36080, AT5G36090, AT5G36240, AT5G36260, AT5G36290, AT5G36293, AT5G36297, AT5G36903, AT5G36925, AT5G36930, AT5G36937, AT5G37017, AT5G37040, AT5G37130, AT5G37210, AT5G37220,
AT5G37240, AT5G37250, AT5G37270, AT5G37351, AT5G37352, AT5G37442, AT5G37450, AT5G37474, AT5G37476, AT5G37478, AT5G37480, AT5G37490, AT5G37540, AT5G37610, AT5G37750, AT5G37790, AT5G37795, AT5G37840, AT5G37960, AT5G37980, AT5G38000, AT5G38010, AT5G38020, AT5G38130, AT5G38210,
AT5G38212, AT5G38220, AT5G38250, AT5G38270, AT5G38310, AT5G38340, AT5G38344, AT5G38440, AT5G38550, AT5G38570, AT5G38600, AT5G38610, AT5G38810, AT5G38900, AT5G38905, AT5G38960, AT5G38975, AT5G38990, AT5G39000, AT5G39020, AT5G39090, AT5G39370, AT5G39390, AT5G39430, AT5G39490,
AT5G39535, AT5G39560, AT5G39570, AT5G39581, AT5G39630, AT5G39670, AT5G39770, AT5G39790, AT5G39850, AT5G39861, AT5G39920, AT5G39995, AT5G40070, AT5G40080, AT5G40300, AT5G40348, AT5G40460, AT5G40510, AT5G40540, AT5G40590, AT5G40680, AT5G40690, AT5G40860, AT5G40920, AT5G40960,
AT5G40981, AT5G41100, AT5G41140, AT5G41170, AT5G41280, AT5G41290, AT5G41300, AT5G41310, AT5G41330, AT5G41380, AT5G41420, AT5G41550, AT5G41580, AT5G41590, AT5G41660, AT5G41670, AT5G41680, AT5G41740, AT5G41800, AT5G41810, AT5G41835, AT5G41860, AT5G41890, AT5G42010, AT5G42050,
AT5G42210, AT5G42220, AT5G42250, AT5G42290, AT5G42330, AT5G42420, AT5G42440, AT5G42567, AT5G42610, AT5G42620, AT5G42740, AT5G42830, AT5G42905, AT5G43030, AT5G43040, AT5G43066, AT5G43180, AT5G43196, AT5G43401, AT5G43410, AT5G43420, AT5G43440, AT5G43520, AT5G43640, AT5G43755,
AT5G43770, AT5G43830, AT5G43910, AT5G44065, AT5G44090, AT5G44150, AT5G44220, AT5G44350, AT5G44375, AT5G44380, AT5G44400, AT5G44530, AT5G44550, AT5G44568, AT5G44572, AT5G44574, AT5G44575, AT5G44580, AT5G44585, AT5G44600, AT5G44660, AT5G44680, AT5G44720, AT5G44730, AT5G44820,
AT5G44860, AT5G44894, AT5G44910, AT5G44920, AT5G44990, AT5G45000, AT5G45020, AT5G45030, AT5G45180, AT5G45220, AT5G45240, AT5G45280, AT5G45350, AT5G45480, AT5G45500, AT5G45510, AT5G45590, AT5G45630, AT5G45660, AT5G45740, AT5G45760, AT5G45780, AT5G46013, AT5G46070, AT5G46080
